# TMEM78

Organism: Homo sapiens
Source: miEAA, miRTarBase mature

microRNAs (34):
hsa-miR-140-3p, hsa-miR-1915-3p, hsa-miR-196a-3p, hsa-miR-1976, hsa-miR-2355-5p, hsa-miR-329-3p, hsa-miR-345-5p, hsa-miR-362-3p, hsa-miR-3664-5p, hsa-miR-3941, hsa-miR-4279, hsa-miR-4482-3p, hsa-miR-4522, hsa-miR-4722-3p, hsa-miR-4726-3p, hsa-miR-4742-3p, hsa-miR-4753-3p, hsa-miR-4768-5p, hsa-miR-498-5p, hsa-miR-499b-5p, hsa-miR-603, hsa-miR-617, hsa-miR-627-3p, hsa-miR-6727-3p, hsa-miR-6747-3p,
hsa-miR-6764-5p, hsa-miR-6772-3p, hsa-miR-6778-3p, hsa-miR-6809-3p, hsa-miR-6833-3p, hsa-miR-6840-3p, hsa-miR-7106-3p, hsa-miR-7159-3p, hsa-miR-8485
